Organism: Rattus norvegicus
Source: miEAA, miRWalk GO mature

microRNAs (4):
rno-let-7a-5p, rno-miR-124-3p, rno-miR-145-5p, rno-miR-18a-5p

microRNA set: GO0006338 chromatin remodeling
